Organism: Mus musculus
Source: MSigDB 2026.2.Mm, GO biological process

Members (117):
Abcb11, Abcd1, Abcd2, Abcd3, Abcd4, Abhd2, Abhd3, Acaa1a, Acaa1b, Acaa2, Acacb, Acad10, Acad11, Acad12, Acadl, Acadm, Acads, Acadvl, Acat1, Acot7, Acot8, Acox1, Acox2, Acox3, Acoxl,
Acsbg2, Acsl5, Adipoq, Adtrp, Aig1, Akt1, Akt2, Aldh1l2, Auh, Bdh2, Ces1a, Ces1b, Ces1c, Ces1d, Ces1e, Ces1f, Ces1g, Ces1h, Cnr1, Cpt1a, Cpt1b, Cpt2, Crat, Crot, Cyp4a10,
Cyp4a12a, Cyp4a12b, Cyp4a14, Cyp4a29, Cyp4a30b, Cyp4a31, Cyp4a32, Cyp4f14, Cyp4f15, Cyp4f18, Cyp4f40, Decr1, Decr2, Ech1, Echdc1, Echdc2, Echs1, Eci1, Eci2, Eci3, Ehhadh, Etfa, Etfb, Etfbkmt, Etfdh,
Faah, Fabp1, Gcdh, Hacl1, Hadh, Hadha, Hadhb, Hao1, Hsd17b10, Hsd17b4, Ilvbl, Irs1, Irs2, Ivd, Lep, Lipe, Lonp2, Lpin1, Lpin2, Lpin3, Mfsd2a, Mlycd, Mtln, Mtor, Obp2a,
Pccb, Pex13, Pex2, Pex5, Pex7, Phyh, Plin3, Plin5, Ppara, Ppard, Scp2, Sesn2, Slc25a17, Slc27a2, Slc27a4, Twist1, Tysnd1

Set: GOBP_FATTY_ACID_CATABOLIC_PROCESS
fatty acid catabolic process
Exact source: GO:0009062
